GO term: histone H3K36 trimethyltransferase activity
Species: Aspergillus nidulans FGSC A4
Database: Gene Ontology annotations
Description: Catalysis of the reaction: L-lysyl36-[histone H3] + 3 S-adenosyl-L-methionine = 3 H+ + N6,N6,N6-trimethyl-L-lysyl36-[histone H3] + 3 S-adenosyl-L-homocysteine. This reaction is the successive addition of three methyl groups to the lysine residue at position 36 of histone H3, producing histone H3K36me3.
Identifier: GO:0140955
Synonyms: histone H3K36 mono/di/trimethylase activity; histone H3K36 trimethylase activity; histone lysine N-trimethyltransferase activity (H3-K36 specific)
Parent terms: is a histone H3K36 methyltransferase activity
Aspect: molecular function
Evidence codes: IEA electronic annotation

Genes annotated directly (1):
- set2 (SET and WW domain protein): enables, IEA
